protein N-terminal-serine acetyltransferase activity
Canis lupus familiaris, Gene Ontology annotations

Catalysis of the reaction: acetyl-CoA + N-terminal L-seryl-[protein] = CoA + H+ + N-terminal Nalpha-acetyl-L-seryl-[protein].

Identifier: GO:1990189
Synonyms: peptide-serine-alpha-N-acetyltransferase activity
Parent terms: is a protein-N-terminal amino-acid acetyltransferase activity
Aspect: molecular function
Evidence codes: IEA electronic annotation

Genes annotated directly (3):
- RENBP (renin binding protein): enables, IEA
- NAA40 (N-alpha-acetyltransferase 40, NatD catalytic subunit): enables, IEA
- NAA11 (N-alpha-acetyltransferase 11, NatA catalytic subunit): enables, IEA
